Organism: Dictyostelium discoideum
Source: Gene Ontology annotations
Aspect: molecular function
Evidence codes: IBA biological aspect of ancestor; IDA direct assay; IEA electronic annotation

Genes annotated directly (7):
- DDB_G0290889 (hypothetical protein): enables, IEA
- poxA: enables, IDA PMID:29242189; IEA; IBA
- DDB_G0273789: enables, IDA PMID:34200865; IEA; IBA
- DDB_G0268884 (osmotically inducible family protein): enables, IEA
- DDB_G0269418 (osmotically inducible family protein): enables, IEA
- DDB_G0273083: enables, IDA PMID:34200865; IEA; IBA
- DDB_G0282517 (AhpC/TSA family protein): enables, IBA

Further genes annotated to more specific terms (17):
- catA (hypothetical protein)
- catB (hypothetical protein)
- DDB_G0268192 (AhpC/TSA family protein)
- DDB_G0269256 (AhpC/TSA family protein)
- DDB_G0269260 (AhpC/TSA family protein)
- DDB_G0269270 (AhpC/TSA family protein)
- DDB_G0269392 (AhpC/TSA family protein)
- DDB_G0272280 (AhpC/TSA family protein)
- DDB_G0275755 (AhpC/TSA family protein)
- DDB_G0279949 (AhpC/TSA family protein)
- DDB_G0279951 (AhpC/TSA family protein)
- DDB_G0279973 (AhpC/TSA family protein)
- DDB_G0285273 (AhpC/TSA family protein)
- DDB_G0290291 (hypothetical protein)
- DDB_G0291366 (hypothetical protein)
- prdx4
- prdx5 (hypothetical protein)

GO term: peroxidase activity
Catalysis of the reaction: a reduced substrate + ROOH = an oxidized substrate + ROH + H2O.
Identifier: GO:0004601
Synonyms: peroxidase reaction
Parent terms: is a antioxidant activity; is a oxidoreductase activity, acting on peroxide as acceptor
Child terms with annotated genes: catalase activity (2); glutathione peroxidase activity (1); thiocyanate peroxidase activity (1); peroxiredoxin activity (15); haloperoxidase activity (1)
